Gene set: GOBP_G_PROTEIN_COUPLED_DOPAMINE_RECEPTOR_SIGNALING_PATHWAY
Species: Homo sapiens
Database: MSigDB 2026.2.Hs, GO biological process
Description: G protein-coupled dopamine receptor signaling pathway
Exact source: GO:0007212

Members (29):
FLNA, SLC1A1, RGS9, GNAL, RGS4, PRMT5, GNAI1, DTNBP1, GNAS, VPS35, PRKCA, DRD1, PTGER1, ADCY6, GNAO1, GNB1, DRD5, RGS8, CAV2, DRD4, LRRK2, GNA14, GNG2, PALM, DRD2,
GNB5, PRKCB, GNA11, DRD3
